Organism: Homo sapiens
Source: miEAA, miRBase Pubmed precursor

microRNAs (10):
hsa-mir-4482, hsa-mir-4511, hsa-mir-5087, hsa-mir-5088, hsa-mir-5089, hsa-mir-5090, hsa-mir-5091, hsa-mir-5092, hsa-mir-5093, hsa-mir-5094

microRNA set: 21785231
